# FEV

Organism: Homo sapiens
Source: Harmonizome dataset JASPAR Predicted Transcription Factor Targets
Set type: transcription factor
Association: target gene-transcription factor associations predicted using known transcription factor binding site motifs
Measurement: association by computational motif search

FEV (ETS oncogene family). This gene belongs to the ETS transcription factor family. ETS family members have a highly conserved 85-amino acid ETS domain that binds purine-rich DNA sequences. The alanine-rich C-terminus of this gene indicates that it may act as a transcription repressor. This gene is exclusively expressed in neurons of the central serotonin (5-HT) system, a system implicated in the pathogeny of such psychiatric diseases as depression, anxiety, and eating disorders. In some types of Ewing tumors, this gene is fused to the Ewing sarcoma (EWS) gene following chromosome translocations. [provided by RefSeq, Jul 2008] (NCBI Entrez Gene Database, 54738)

Genes (169):
MIF4GD, ZNF14, PBOV1, ENTREP1, CEP43, ZMAT5, ISG20, FBXO31, ACSL5, H3-3A, WASHC2A, ATP6V1G2-DDX39B, WFDC9, EPCAM, TTC21B, LINC00685, SCARNA3, C14orf93, SPTY2D1, PRKY, DOLPP1, SERINC1, PHYH, ABRAXAS1, DCLK2,
CCN6, CFLAR, NEU1, REXO1L1P, TSNAX-DISC1, MAFF, SCGB1A1, KMT2D, ZFP57, CCNI2, NOMO3, TRIM26, MESP1, CACNB2, CPB2, LYRM7, CCNB1IP1, FLOT1, LOC730668, ASCL2, EHMT2, CST8, TCF19, SLC25A26, OR2S2,
PAPSS2, COL3A1, PUM2, RFLNB, MIR940, R3HDM4, RFX2, MZB1, SCARNA9, SEMA3D, KCNE4, ELP5, ESRG, REXO1L2P, U2AF1L4, IRAK3, TRIM14, MBD3L1, HLA-E, RNF39, PSMA3-AS1, DEFB125, MYO1C, APBB2, SLC25A48,
C1QL2, CCDC12, ARHGAP9, ARHGAP27P1, JAK3, VARS1, LOC401242, SMCR5, HYAL1, TMEM59L, RDX, GPHRB, KDM5C, PRTG, SPINK1, RPAP3, TNXB, PTGDR, ALMS1P1, PTPA, TXNDC9, ZNF384, MIR3687-1, MIR1258, FAT4,
MIR1915, PRXL2A, MCOLN2, INPP5D, ANP32A-IT1, TNS2, CMTM5, DDX39B, ANTKMT, PLSCR4, HCG26, DIO2, BRD2, MILR1, MIB2, TEK, ZYX, MAN2A1, MIR3648-1, SLC16A1, TMIGD1, ABCB8, PKN1, LINC00244, QDPR,
LSM2, TTLL6, FARSB, CYP4F8, POMGNT1, TRIM40, TSNAX, RPF2, PRPF38B, ANK3, TNF, FAM13B, FCGR1BP, NUDT17, ATN1, ESYT1, ERO1B, GTPBP6, GIMAP2, PRRC2A, CASP4, MYO1E, ATG5, ISCU, BMF,
RASAL1, FHL3, CYP21A2, LRRC3B, HES6, GNL1, NBPF14, CD74, HHLA2, IL23A, ARHGEF1, HCP5, RTCB, IDNK, BCAP29, SERPINA1, TXNRD2, PCBP4, BLCAP

Link: http://www.ncbi.nlm.nih.gov/gene/54738
